Term: bronchiole
Species: Homo sapiens
Database: TISSUES (Jensen lab), knowledge channel; confidence from 1 to 5
Description: A minute thin-walled branch of a bronchus.
Identifier: BTO:0002375
Parent terms: part of bronchus
Child terms with annotated genes: bronchiolar epithelium (1)
Aspect: BrendaTissueOBO

Genes annotated directly (1):
- GADD45A (growth arrest and DNA damage inducible alpha): confidence 4, UniProtKB-RC
